Placenta
Homo sapiens, Harmonizome dataset BioGPS Human Cell Type and Tissue Gene Expression Profiles

The vascular organ in mammals except monotremes and marsupials that unites the fetus to the maternal uterus and mediates its metabolic exchanges through a more or less intimate association of uterine mucosal with chorionic and usually allantoic tissues; also: an analogous organ in another animal. (BRENDA Tissue and Enzyme Source Ontology, BTO_0001078)

Set type: cell type or tissue
Association: gene-cell type or tissue associations by differential expression of gene across cell types and tissues
Measurement: gene expression by microarray

High expression (1028):
ALPP, LNPEP, SLC17A5, COBLL1, STS, CSHL1, WNT2, ADAM12, SERPINB2, RASA1, INSL4, LGALS13, LGALS14, GPC3, HMGB3, CLEC1A, PSG9, PSG6, PSG7, PSG4, PSG5, PSG2, PSG3, PSG1, HSD11B2,
ATP10D, PLAC1, PLAC4, DLX5, VAV3, GBA1LP, TPPP3, NECTIN3, GADD45G, TEAD3, PTPN23, SIAH1, KISS1, ALPG, CHSY1, PKIB, DAB2, PROCR, HSD17B1, HSD17B2, IL33R, PROSER1, PAGE4, ABTB2, SLC52A1,
TAC3, DVL3, EVA1B, PRSS8, DAPK1, MAN1A2, SMAD7, IGFBP1, OLR1, ENDOU, GULP1, MOGS, TFAP2A, TFAP2C, FLJ13744, MORC4, EPYC, GABRE, CYP19A1, TRIM25, AMFR, TIMP2, PAPPA, GH2, FSTL3,
NOS3, GCM1, SMAGP, PSG11, TGM2, SLC19A3, MMP11, CLN3, NLRP2, CRYBG2, SLC49A4, SPINT1, CD34, MAFF, EBI3, FLT4, OLFML2B, SDC1, LEP, FBN2, ITIH5, HMGB3P1, BMP1, B3GNT3, AFF1,
PP14571, TREML2, SLC44A2, LGR5, CDKN1C, TUSC3, DLX4, CRH, BET1, HPGD, PCDH1, CRIM1, FBLN1, PAPPA2, TFPI2, SIGLEC6, FAM156A, HSD3B1, SLC16A4, CSH2, CSH1, SGPP1, MICALL1, LAMC3, TCHH,
KRT24, RYBP, OSBP, SYDE1, MAGEA8, EPS8L1, ERV3-1, TENT5A, EGFL6, PTGES, PLAGL1, MS4A4A, EGFR, CDH5, SLC5A6, SLC6A2, ARID3A, GRHL2, AGTR1, ERBB2, ISM2, MLLT1, SVEP1, PGCKA1, RHOBTB1,
MFSD2A, OLAH, FCGR2B, MEX3D, MTMR4, PLEKHA6, GDF15, SH3TC2, CEMIP2, SLC9A1, S100P, C2CD3, EXPH5, THSD7A, GATA3, DUSP4, ADGRG6, VGLL3, VGLL1, CAPN6, C2orf72, MAN1C1, HPSE, FAM13A, PGF,
EFHD1, GM2A, PRG2, PPARD, TMEM54, SLC35A2, PHLDA2, ST3GAL6, PGAP6, SNX33, AZIN1, E2F6, BZW2, P2RY6, TRAM2, CYB5R1, ACVR2B, TIMP3, TRPV6, IDO1, RAD54L2, C5orf15, PLEKHG6, SLC30A2, NCSTN,
INHBA, EFS, CD200, ESAM, GNE, EFCAB14, F13A1, UBE2A, MSX2, HEXB, GATA2, RHOBTB3, SEMA3B, FURIN, TFPI, EMC1, EPAS1, PXDC1, NIBAN2, AHR, TM9SF4, ADM, TSPAN18, EP300, COL15A1,
IFI6, PIP5K1A, COL4A1, STARD8, CREB3L2, MEST, EZR, UBALD1, DDB1, GLG1, BCAR3, C1orf115, LARP4B, CD59, TNFAIP1, PLTP, SLC39A8, CSF1R, CD46, TACC2, IGFBP3, GLRX, GAA, SOX13, CRYBG1,
PTPRF, MAOA, SLCO2A1, SEC22B, KPNA6, ST3GAL4, TMEM43, CTSL, NR2F6, MYLIP, LGMN, FASTKD5, GARRE1, DEDD, APOLD1, TNKS2, MMRN2, RPN2, COL4A2, F11R, TLR3, BGN, FN1, ATF3, JAM2,
SLC40A1, SLC7A4, SNAP23, KAT5, PRKCZ, CD93, CDYL2, UCK2, DNAJB9, SERPINE2, SLC19A2, GDPD5, GANAB, COLEC12, SP1, FZD10, SLC23A2, FMR1, FAM162B, FNDC3B, PIK3C2B, LIFR, ARHGAP17, RBMS1, WFDC1,
LIMK2, TGFB3, TWIST1, PRKAG2, MGAT1, PRRC1, DLG5, BPGM, LRRC1, TRIM62, FCGR2C, ALDH3B2, CSF2RB, UPK1B, LY6G6C, NID1, STRA6, IGSF3, P2RX4, COL17A1, HDAC5, SLC13A4, PLAU, ABCG2, CPM,
KRT18, CSF3R, SLC7A2, GH1, CGA, MAGEA10, SLC22A5, AREG, MEAK7, TUFT1, TMEM140, PAEP, PGAP3, KCNJ2, USP27X, PPARG, ARHGEF5, NFE2L3, P2RY2, SLC22A11, CRLF1, PPM1D, VSIG4, SLC2A1, DUSP9,
WWC3, CYTH3, C11orf52, NEDD9, EXT2, SERPINB9, UPP1, SLC2A11, CDYL, HEXIM1, CANT1, SOX7, RHBDF1, HIC2, HSD11B1, KL, BMPR2, SNX24, SDF4, DYSF, TBX3, TM9SF1, ACP2, ETV5, CHPF,
DHRS2, TGOLN2, MED12, CD209, TSPAN14, TMBIM1, RBMS2, NOTCH3, SNX9, PUDP, SOWAHC, KRT23, DAG1, ANKS1A, DUSP5, FAM89A, DEGS1, TGFBR3, ZNF750, TNS3, RBM23, OPN3, FRZB, FOLR2, ABLIM3,
KDR, FADS3, PIM3, SQSTM1, TSC22D2, HNRNPA0, RAB5A, EMP2, CNKSR1, SERINC3, TFG, ECM1, SEC24A, LYVE1, RCOR1, LSM12, ARF1, SEMA3G, CSGALNACT1, YIPF6, WARS1, MCAM, TM9SF2, CISH, ITGA5,
LEPROT, PLIN2, VAMP3, ESRP2, NFAT5, CEBPB, STAT5B, TBC1D10A, TBC1D1, HSPB8, EPHB2, AMOTL2, TMEM115, NCOA3, RTL9, TLE3, HPGDS, EOLA2, PEG10, CD320, FUCA2, DNAJC16, LGR4, YIPF3, PTPN3,
LAMA5, F5, FANCE, ENPP1, SYMPK, FLVCR2, SLCO2B1, TINAGL1, DKK1, PPP1R13L, NRP1, SCNN1B, SCUBE2, ITGB4, TBX2, PROK1, ADGRA2, TCF21, CETP, LHB, WNT5A, LOXL2, RHOD, IGF2BP3, PRL,
FDX1, SCARB1, ESRRG, KDELR1, CYP11A1, TOM1, DLK1, PCOLCE2, SORT1, MBNL3, ENG, GALE, KIAA0040, CD248, LAIR2, OSMR, ZFAT, JADE3, CACUL1, HACL2, ACKR3, ULK1, B4GALT3, SCAMP4, AVEN,
SMPDL3A, THBD, CD63, CLIC3, TGIF1, PLPP3, GAS1, PECAM1, EOLA1, QSOX1, RAB36, ZNF217, DDX28, SH3GLB2, SPTLC1, RAB5B, GNG11, GRAMD2B, FHIP2A, PDPN, LRRC41, ERLIN1, CALU, APLNR, MEOX2,
CD164, CSRNP1, PTTG1IP, CREB5, SYNPO, RRBP1, NEU1, TOR1B, PMM2, GRN, P3H1, STX3, LIG3, OSER1, PDLIM2, TMEM45A, KCNN4, SIN3B, CHMP6, CLP1, GLMP, INSR, GOLPH3, HEXA, LTBP1,
BMP6, HTRA1, MTMR1, ADAM17, TADA1, JAG1, TMEM40, STT3B, TIE1, PCTP, PHACTR2, CLTB, TMEM184B, ARNT, SLC10A3, ATXN7, TRAF3IP2, SIGLEC1, FOXJ3, TPP1, UNC50, SHISA5, PXN, LRRC32, CSF2RA,
NCOA6, RAI14, SAR1A, PTPN21, KAZN, CDSN, FBN1, FSTL1, CANX, PEF1, CLIC4, HMG20B, MARCKS, PKP3, C1QA, C1QTNF1, CD55, KRT19, ERG, CCNE1, PSCA, LYPD3, RASL11B, KRT6A, NDNF,
CST6, LRRC42, KRT7, MMP15, TXK, SSH3, BMP2, CYTL1, TMEM100, SERPINE1, FCGR1BP, LIPG, IRF6, RAB3B, SLC9D1, STARD13, KLF10, CCL8, BTD, MIR22HG, ZFYVE1, COXFA4L2, LAMC1, LINC00474, CRISPLD2,
DGCR8, ADIPOR1, SLC16A5, CAV1, SCIN, VSIR, BCR, ADAP2, ADCY3, CEACAM1, NEAT1, ENTPD1, PDZD2, CTDSP1, ADGRG1, GSE1, ZNF468, PLOD3, WIPF2, GPR151, IL10RB, TTC17, LAMP1, SERINC5, CRIP2,
TECR, LILRB5, TRAPPC3, RNF103, N4BP3, RPS6KA5, TBC1D2B, CCDC6, ITFG1, ANXA4, DOLK, SKP2, TSHZ1, STK3, EDEM2, YAP1, ST3GAL1, RRAS2, MYOF, TMEM41B, GDPD3, PLOD1, ADAM19, TMED9, SLC6A4,
ISYNA1, FCGR3B, RAB2A, PHF2, NEK7, PLA2G15, USP9X, ARHGAP26, PAMR1, ARSA, SMAD4, PLXNA2, ADAMTS2, PLEC, TTC7B, SAT1, GLDC, PISD, ITPRIP, WEE1, TPBG, ABCG1, TSPAN31, H2BC12L, EIF4H,
LSR, RAB7A, ENSA, RRAGC, PELO, INHA, JUND, SELENOS, AXL, NME6, GPNMB, PICALM, OSBPL10, C1QB, EMC7, COL1A1, SIAH2, NRBP1, POR, CTDSPL, SPRR3, SERPINH1, EFNA4, PRKCH, NID2,
PLXND1, MFAP5, FOLR1, WIPI1, PPP1R14C, NR6A1, TNNT3, WNT4, KRT6B, RASIP1, MINPP1, AP1M2, EPS8L2, TREM1, SLC3A2, PKP2, CLIC5, LAMB2, DDOST, PALS1, ABHD5, PIGO, SOX17, PIGH, BACE2,
GCC1, AP1G1, MCOLN1, HIGD1B, IRF2BP2, LIMS3, COL6A1, IL2RB, GORASP2, IL1R1, BPNT2, TMEM185A, STAB1, BCL10, C1QC, CDH1, HOPX, CD14, MYL12B, H2BC12, KDELR2, CD163, NET1, PPP4R1, DIP2B,
GPC4, H19, STARD5, LAD1, LEPROTL1, ZNF282, AKR1B1, GBF1, WBP1L, KRT8, RBM19, NINJ1, RIPK1, MFAP2, ATP6AP1, IER5, CLIP1, CCNDBP1, CNPY2, GNG12, ADAM15, LRPAP1, VCP, WASF2, GRK5,
CYB561D2, H1-2, SLC4A2, UBQLN1, NKIRAS2, CHPF2, TMEM9B, CEBPA, FZD1, NPC1, TNFRSF12A, CABP7, AKAP8, IL1R2, NECTIN2, PALMD, CITED2, NAGA, ITGA3, CRK, APPL2, APOL1, ARID5B, DEPP1, SLC29A3,
YIF1A, OLFML3, SMURF1, PARM1, COMT, SMPD1, HBP1, TPM4, SLC61A1, PRCC, AMD1, CLEC3B, MAP4K3, COL5A1, SEC24D, TFRC, SPIN1, IRS2, RIN2, KIR2DL3, RAD1, PUM1, ANXA1, LPCAT3, IFI27,
MPZL1, FLJ11292, CD99L2, TRIM29, EDNRB, DCTN4, FOXF1, FOXF2, RAMP2, NR1H3, NUBP1, PRR5, COPG1, SOCS2, COLGALT1, EFNA1, SLC18B1, MUL1, PPM1F, FCGR2A, RBM22, IMPA2, MBD3, FUCA1, SLC26A2,
IGF2BP2, AGFG1, CCR1, PTPN14, COL3A1, SMARCB1, IGFBP2, TRIP10, GSDME, SPPL2B, PCBP1, VWF, THBS1, JUP, PLA2G5, ELL, KDM4B, PHF13, COL5A2, GORASP1, WWTR1, SLC7A8, TMEM87A, HTATIP2, SGMS1,
TSG101, IRF2BPL, TMEM106B, HSPB1, TM9SF3, ACVR1, UBE2H, STOM, ARID3B, ANXA5, FADD, FLNB, PTK7, TGFB1, FCGBP, SESN1, POLR3D, PDE11A, SLC38A2, INSIG1, NOTCH2, HBE1, SMS, PRKAB1, MET,
CMAHP, SOX21, CFB, PPM1L, TCIM, AKT1S1, FKBP2, SMU1, SEMA4C, EDN1, ZDHHC16, MAGT1, DTX4, KLF4, ADAMTSL4, CTDSP2, ACSS1, GNPDA1, LAMB3, LMCD1, SERTAD3, ELMO3, P3H2, PXDN, ACTC1,
PLA2G2A, FGG, FCN3, RRAD, CLDN7, WSB1, TRIM58, LINC00312, KCNK3, VWA5A, NPL, GALT, ELF4, C11orf68, LOX, SOD3, PPP1R10, HES1, LAPTM4A, YRDC, PDK4, EGFL7, SF3B4, ARF4, H2BC21,
CALHM2, UNC119B, FBLN2, CPVL, FUT8, DSE, PSEN1, IFI30, LYPLA1, NPR1, LUM, SLC20A1, FBXL12, TTC28, PAM, SLC38A1, SLC31A2, ANKRD35, ADAMTS1, H2BC9, DCP1A, KHNYN, GJA4, LAMP2, YJU2,
C3AR1, PDLIM5, LOXL1, SMG8, MCL1, AAMP, DCP2, SHPK, SZRD1, CDH11, TRIB1, C2, PERP, RNF38, TRIM68, DDA1, SERINC2, CTSV, DCUN1D3, TBL2, PIP4P1, FKBP9, HMGXB4, LAMA3, SMG9,
HM13, PHF23, IGF1R

Low expression (566):
MTREX WDR41 MYNN ITSN2 TMA7 SLC1A2 SNRNP25 RAB8B CHEK2 HINT1 CACYBP CD70 OR1A1 MEF2A QTRT1 PPA2 NOCT CD1A HSPB3 SEMA6B ACD UQCRB GOLGA8H ATP5F1E PPIG
LRRC40 HSPA14 MRPS33 HR R3HDM1 LOC155060 NSMF IMPA1 PAFAH1B3 CDH18 PCDH9 QTMAN OSBPL8 ATP5ME GNPTAB MTO1 FAM162A BTBD1 BDH2 ZP2 KCNA3 TAB2 NBN ATF2 RAB3GAP2
AARSD1 PHF3 CAMTA1 GPR68 ELP4 BBIP1 RPL41 DOP1A EPM2AIP1 REV1 ALG13 ITGAE C11ORF48 NAA16 COX11 UPF2 SSB ZMYM2 ALDH1L1 RPL23A MZT2A NPY6RP ARMC8 RB1CC1 CASZ1
CDC27 ZNF146 STXBP3 ATR CUL4B MPHOSPH9 SCAMP1 MPI CIRSR TERF1 KTN1 CDC40 PPP4R3B ADO NDUFA12 ZCRB1 ZC3H14 FKBP3 ADD3 TAF2 RBP3 UBXN2B MTHFD1 TRAP1 MTDH
SUGP2 TRMT11 PTBP2 H2BC13 MRPL28 CADPS MRPS31 C2CD5 FAHD2A FUNDC1 APOBEC1 ARL6IP4 BCAS2 ENPP4 CHORDC1 ADTRP PSD ZNF821 PBX3 DMXL1 ZNF667 ZNF195 TOPBP1 MTRF1 TM7SF2
ATRX KCNK10 IBTK PRR3 MCCC1 UBE3A NIPBL MTMR6 VPS13C RHBG RBIS OR2J3 CETN3 DNTTIP2 ZNF337 MZT2B ANKRD36 MTRR RBM25 NAB1 CD19 SERPINC1 FGF18 CAPRIN2 ABCE1
ASF1A SAMM50 SPAG16 MTIF3 URI1 CCNH VDAC3 WASHC4 SHFL PIKFYVE PCF11 SYNGR4 PPIL3 EBAG9 DLL3 GPATCH2L ZMYM4 SREK1 FASTKD1 USP34 USP24 PPP1R12A LRRC8D LARP7 CYP46A1
RDH5 CMC4 CPA3 ELOB GOLGA8A PSIP1 TTF1 ZNF688 RWDD3 HAGH MFN1 EIF4G3 CRBN HADH ACAT1 SLC45A2 POLK APOOL DNAJB14 VWA8 GPR39 NSRP1 ICE1 USPL1 ORC4
EEF1E1 UFL1 PLEKHA8P1 SIRAL2 MPHOSPH10 TMEM126B C11orf71 MAPK10 ZC3H13 SNAPC3 LETM1 RO60 OR12D3 SRSF11 HAL COA1 NOP56 PPP1R14D PARP6 LZTR1 HSPH1 SH2B1 CDX4 EMCN RBBP8
PPP2R5D TIMM9 TFAM PMS1 PIBF1 HMGB1 MICOS13 FAN1 NTAN1 ZNF770 NACA EIF5B INSIG2 OR5I1 BDH1 YEATS4 EPRS1 CYCS CHD9 DONSON DGCR5 UTRN ZNF273 SERF1A KCNK2
NDUFB1 CERS6 EPB41L4A-AS1 CD40LG TCP1 CEP70 YTHDC2 ATP2B1 NAA15 CXXC4 GSTM5 BTAF1 DHX35 ASIC2 AJAP1 PRPF38B PHF20 SENP6 BBLN TIMM21 THOC2 ZNF23 TIMM8B ATP5MC1 PEX1
PPIA PNISR ICE2 PUS1 IFT57 SETX BAHCC1 DDX18 USP48 STAG2 SHLD2 NSUN5P1 ATP5PO UBA5 RBL2 BCLAF1 NARF DBP ECSIT TBCE RPL24 B3GNT4 CCDC90B NAA10 TP53BP2
LOC100506571 NEMF MPC1 CAMTA2 DNAJC10 PTPN4 IFT38 GOLGA8B SLTM CCT8L2 TRAPPC2 SH3BGRL EMC2 LAGE3 BBS4 FAM169A UBE2V2 ADISSP ITPKA AGL ATP5MG CCPG1 PAXBP1 SDHAF3 SLC25A22
PPY PCM1 AGTPBP1 RGS7 FMO4 DAP3 CSNK1G3 TASOR SETD2 CLK4 BLK METTL5 NT5C3B CDR2 POP1 IKZF4 OXCT1 INE1 TANK SLC30A3 STX10 TTC3 THYN1 NOL4 NKTR
ZNF573 PQBP1 SAMD14 EXOC1 ELOF1 LMX1B OLA1 RINT1 RNF8 HLA-DOB CEBPZ RPL37 WRAP73 SPG11 RNF125 KIF5B FUBP1 GTF3A ATP5PD ACTR1B ACAP2 RNF141 RPL4 DHX29 SEPTIN7
GNB5 DISC1 H4C1 COX7C TSPOAP1 RPS28 LYST RNASE6 RBM41 RBM26 NAP1L1 TIMCC TRAPPC11 PAK1IP1 HSP90AA1 ZNF451 ZFYVE16 ROCK1 LYRM1 MAGEA1 RAP1GDS1 GABRB1 CAAP1 SKIC3 SCGB1A1
ACAA1 AHCTF1 RSL24D1 ATAD2 GABRD RPL31 SRPK2 SGSM2 ZNF692 ROMO1 KRT1 RANBP6 RPL7 HIBCH RPL17 MEP1A CLEC5A EVI2B THUMPD2 MIA2 MMUT ALX1 MRPL41 FTSJ1 RBBP9
ANAPC15 VILL EXOC4 CHCHD7 COMMD3 EIF2AK2 GNL2 NIPSNAP1 ADCYAP1R1 ROM1 RPL34 BTN2A2 PRKCI SOCS5 SCAF11 MTIF2 PRP4K WDR44 RNF6 ZNF12 MSI1 SLC28A3 LANCL1 CHUK TRAPPC2L
FRG1 EIPR1 GRK6 CUL5 SNUPN PPIP5K2 SLCO3A1 NBAS CCDC106 NCBP2 TDRD3 PPAT CLTCL1 NALF1 RRP9 EXOG CHKB GGTLC1 MBD4 SLC4A7 MBNL1 NOAZFP SYNJ2BP KIF3B C1orf35
PLA2G6 OSBPL1A PILRB ZNF148 DCAF6 TMEM242 AKAP9 RPS24 CDKN2C ATP11B DMXL2 PRKACB KATNB1 IKZF3 PIK3C3 ZNF638 PSME4 PFDN4 ZNF189 EIF2A CD300C CCAR1 PODXL2 SLC8A2 MAP4K5
RECQL4 HTR1E PPP2R3C MATR3 RFX5 ZNF675 GP2 GTF2F1 KPNB1 TNPO3 ENGASE DNAAF2 GUCY2D IDE HTR3B MEGF9 SREBF2 SATB1 BBS10 FRMPD4 API5 ESF1 PCNX4 CXCR5 PRPSAP2
LYRM2 UROS DEFA4 GEMIN7 SMC5 NR2C1 TMX4 UTP23 NCKIPSD CCDC22 ATP5F1C RPS9 HSD17B12 PKD1 MINDY1 RMND1 EIF3J RSRP1 SAXO6 GPBP1 KANSL1L RBBP6 ERCC5 DMAC2L CALM2
TIA1 PEX7 E2F1 ZNF473 MUM1 GCK POLD2 ACYP1 ALOX12 ACTR5 DLD TPR IFI27L1 DNAJC24 DENR RWDD1
